MAK3 (Saccharomyces cerevisiae): relations recorded in curated interaction databases

MAK3 interacts with CCR4 (BioGRID) [PMID 29158339]; MAK10 (IntAct/BioGRID) [PMID 10688190, 11283351, 11805826, 16429126, 16554755, 18719252]; RPL3 (BioGRID) [PMID 17541948]; RPS3 (BioGRID) [PMID 17541948]; SSA2 (IntAct) [PMID 19536198].
MAK3 is in a complex with MAK10 (IntAct) [PMID 11274203, 12890471, 14681455].